Organism: Homo sapiens
Source: Enrichr library Jensen TISSUES
Set type: genes or proteins expressed in a tissue or cell type
Resource: http://tissues.jensenlab.org/

Genes (33):
LILRB1 GLIS2 HLA-C IL2RA GZMB CD2 STAC NCR3 KLRB1 MICA FCGR3A KLRG2 KIR2DL4 HLA-E GZMK POPDC3 HLA-G CLEC2L YARS1 CD244 NCAM1 IL2 CD48 NCR1 GNLY
NCR2 SCYL1 GZMA FCGR3B SERPINB9 KLRC1 STAT4 KIR2DL1

Gene list: Natural_killer_cell_line
